Phenotype: increased ovarian teratoma incidence
Species: Mus musculus
Database: Mouse Genome Informatics, Mammalian Phenotype annotations of single-gene genotypes
Description: greater than the expected number of a usually benign tumor found in the ovary, occurring in a specific population in a given time period; ovarian teratomas are typically the result of an anomaly of oogenesis and typically contains a diversity of tissues often representing all organ systems e.g. hair, teeth, bone, thyroid, nerve tissue
Identifier: MP:0009442
Parent terms: is a increased teratoma incidence; is a increased ovary tumor incidence

Genes whose perturbation gives this phenotype (1):
- Dclre1a (DNA cross-link repair 1A): Dclre1a<tm1Rleg>/Dclre1a<tm1Rleg> PMID:16260620
